Organism: Homo sapiens
Source: Probes & Drugs

Targets (9):
- CHRM1 (cholinergic receptor muscarinic 1): biochemical pActivity 5.55
- CYP2D6 (cytochrome P450 family 2 subfamily D member 6 (gene/pseudogene)): biochemical pActivity 4.5
- CYP3A4 (cytochrome P450 family 3 subfamily A member 4): biochemical pActivity 5.0
- HTR3A (5-hydroxytryptamine receptor 3A): blocker; biochemical pActivity 4.93
- KMT2A (lysine methyltransferase 2A): biochemical pActivity 4.95
- MEN1 (menin 1): biochemical pActivity 4.95
- MTOR (mechanistic target of rapamycin kinase): cellular pActivity 4.63
- PMP22 (peripheral myelin protein 22): biochemical pActivity 4.42
- THPO (thrombopoietin): biochemical pActivity 5.0

Compound: TMB-8
